THRA (thyroid hormone receptor alpha)
Homo sapiens, ChIP-Atlas target genes

Method: ChIP-seq peaks within 1 kb of the transcription start site, averaged over public experiments; at most 1,000 genes are listed

Genes ranked by mean peak score (1000):
NPAS4, XKR7, IQSEC3, NUDT15, PNISR, OXA1L, USP32, TMCO6, GLRA1, TP53INP2, HTR5A, EEF2, ADGRG3, DENND4B, L1CAM, DOT1L, RAB37, ADAM17, WDFY2, WDR55, OGFOD2, FLYWCH2, RB1CC1, MTRNR2L2, CELSR3,
COQ10A, EPHA10, TIMM13, SLC45A4, ARSB, CPLX2, BARHL1, TMEM259, TBCEL-TECTA, TBCEL, PPP6R3, TECPR1, PAFAH2, ABCC6, PSMC3IP, MTRNR2L8, CYB5R4, TCIRG1, TBX6, LHFPL5, TIGD2, C11orf91, NR1D1, DAB2, UAP1,
ACSM2A, ACSM2B, MTFR2, APOC1, ATP1B1, CHGB, CORO7-PAM16, CORO7, SLC25A35, UNKL, SRCAP, LOC730183, HSPA8, TSLIG2, NPPB, GBE1, GDAP1L1, SCRT1, C6orf136, CABLES2, IRF9, GPATCH8, CC2D1B, SULT1A2, ZGPAT,
ARFRP1, SLC23A2, CENPA, SSC4D, NDUFS4, SERPINB1, AIFM2, PHAF1, ORAI1, ATXN3, ATOSA, PARL, MAPK8IP2, VAMP5, HES3, ARSF, BOLA3, RIN2, OSBPL9, STAT5B, ARHGEF12, SLC30A1, SLC12A5, OBSL1, INHA,
APOA5, VGF, RCAN3, VWC2L, TRAPPC12, SLC22A10, F13B, TNS1, GNAT2, AMPD2, USP42, SLC39A3, SMARCD2, OXSM, NGLY1, AMBRA1, SRRM3, PTPRN, MFF, NRL, SST, CLUL1, CCDC92B, OSBP2, UNC80,
PCNA, SLC35D2, NTSR2, BHLHE40, TBCCD1, DNAJB11, BHLHA15, MYDGF, FGA, TBP, PSMB1, GRM1, TACO1, ARHGAP24, ANK1, C3, ATP5MC3, OGDHL, NEURL2, CTSA, NAALADL1, CDK5RAP1, PRSS27, RBAK-RBAKDN, RBAK,
PDE1C, HPCA, CHD3, ZNF843, NFKBIA, DDX39B, NHLRC1, DCAF11, HADHB, HADHA, ETV4, ERRFI1, CDS2, NAALAD2, CHRNB2, SERPINE1, HSD17B14, CA5A, TPCN1, DRC10, IFRD1, UGT2A3, SEZ6, ANTXR1, HNRNPUL1,
LCK, AJUBA, H3C7, F2, CX3CL1, PHKA2, KCNH6, RIMOC1, PMPCB, CYP1A1, KIAA1217, UMPS, KCNK12, KATNA1, FASTKD1, STMN3, SCRT2, IPO4, PHKA1, SEC14L4, MRPS31, SCOC, TMEM182, SLC67A2, MRPL4,
YBX2, GTF3C3, ALKBH7, UBP1, EPM2A, EVI5, CHCHD1, NRTN, RASSF4, ZC2HC1C, ACYP1, MYLK3, PPP6R1, NEK6, JARID2, PRMT5, PRR3, GNL1, TRMT61B, ANXA9, STAT3, TMEM242, TMEM181, POTEF, TMEM86A,
HLTF, GGT7, NRSN1, NQO2, GLTPD2, ACOX2, NEDD9, WASHC2C, KANSL3, WDR74, BAIAP2, LRIG2, CHGA, AMBP, H3C4, SLC30A6, HPCAL1, CHRM4, TIGD1, GEMIN7, EIF4E2, LOC110384692, C4B_2, C4B, C4A,
IL32, NGEF, HAAO, SIKE1, NR0B2, NFE2, MMP24, PCYT2, DNAJC6, ZFYVE19, ZBTB21, DNAJC17, SVOP, RMND5A, HS3ST2, NME1-NME2, NME1, ANKS4B, GREB1, RFC1, APOA2, ENOSF1, LRRC59, RHBDD1, IRS1,
ROCK2, ZNF296, INSM2, UBB, TOP3B, ATR, SNAP25, JMY, TAGLN2, MRPL21, IGHMBP2, H4C12, DPY19L4, SKIL, PLEKHM3, SDF2L1, STX16, LBX2, DDX1, ZBTB20, ACY1, BMPR1A, IMPA1, PGC, AAR2,
M6PR, KLRG1, NDUFAF5, ESF1, HP, RAB17, PCGF1, DUS1L, INTS12, GSTCD, CDKN2AIP, BCL3, TIMMDC1, NIPAL2, PDE4C, CYTH1, MARCHF4, POLR2J3, DEAF1, RANBP3, CTDP1, ILRUN, EXOC2, NACC1, GRM2,
PSMC4, ASCC2, FAAH, NBEAL2, ZSWIM1, FAM177A1, COX16, AHCY, TPH2, SCGN, CRH, TMEM169, PIM1, PECR, DNMT3A, H1-4, TPRA1, DCK, TEFM, NOM1, STX18, SCAMP5, NBEAL1, ACYP2, IL13RA1,
USP31, TOB2, RPS8, SAR1B, SRXN1, ZNF165, NDUFS7, ARHGEF16, SEPTIN9, TM9SF1, HGFAC, WDR36, COMMD2, RABGGTA, NDUFS3, KBTBD4, PGBD5, SACK1D, RAB12, KAT6A, CHID1, RAD54L2, SLC7A6OS, PRMT7, SREBF1,
SF3B6, FAM228B, DLC1, HYAL2, VPS25, ARL2BP, MRPL44, DUS2, DDX28, GOT2, MC1R, CDC73, TSPAN10, NPLOC4, TRIM46, KRTCAP2, DRG2, FAM107B, CD276, SNRPB2, NDE1, MARF1, ZNF337, NDUFAF1, F7,
FITM2, SLC51B, PSMF1, FRA10AC1, ADD3, ARFGAP2, TRIP4, NUF2, DHRS4, ZNF205, AGMAT, PACSIN2, MBD6, SMG8, DENND2D, KLK13, IFT38, FOXQ1, LIN54, TBC1D13, C1RL, ZNF3, LPCAT3, MED23, AARS2,
PSMD3, SOD2, PKP4, GPR78, EIF3C, METTL9, AMN, TEF, CASP10, TRIM50, SPMIP10, AKAP1, GATD3B, GATD3, TRAPPC14, HSD3B7, SNRPB, CNIH1, COPS7B, HBQ1, DRAP1, C11orf68, NEK2, TTC39C, RPS7,
CWC25, GPR6, GJB2, THUMPD3, DONSON, RNASEH1, PATL1, BICDL1, PEX3, ADAT2, PDK4, MIA2, RBBP5, EIF3A, YTHDF2, LARS2, FDX2, RASSF10, GPN3, FAM216A, HAL, TBC1D17, MAPKAPK5, AKT1S1, OPA1,
GABPA, ATP5PF, RNF130, NUP54, ERCC6L2, ZNF23, TRIM74, HDGFL2, SEZ6L2, ASPHD1, EDC4, APOB, DMAP1, CSTF1, AURKA, PTPMT1, LEO1, CELF1, FAM43B, DGKD, WTAP, TP53INP1, HINT2, EEIG1, SLC25A36,
NECAP2, DAGLB, ZNF823, TVP23B, CCDC125, ZC3H7A, KCNH4, UCKL1, GPR160, DCAF7, RBM28, CRLS1, CRKL, MTF2, GPR108, EHMT2, C2, FUT5, C19orf53, TMEM186, PMM2, EIF2D, RUNDC3A, CARNMT1, CENPB,
CDC25B, AGT, SOS1, GINS1, MRPL58, IDH3B, USP30, CHN1, HDAC2, IRF5, GJA10, EGLN2, SCFD1, PICALM, AMT, ADGRA1, CDK16, LONP2, ABCC11, MFN2, GSE1, ZNF12, SLC25A42, SLC25A21, MOB4,
ITPK1, MRPL39, KLHL30, TBCD, NLRC4, TTI2, NOL7, ISOC2, PPARD, ABCA3, CPPED1, POLR2C, CLVS1, TTLL4, AQR, SIRT4, RBM7, F10, CCNL1, C11orf71, ATAD1, UNC13A, TTI1, RPRD1B, KIF16B,
DCAF10, TP53I3, ZNFX1, SSBP1, SULT2A1, DLK2, SEC62, TBL3, RPAP1, CDC14B, C8A, EBF4, CCDC174, RPL27, TRIB1, MMP15, ZNF101, RBM45, GK, ZNF223, HEATR5A, PDE6G, SLC25A6, HUS1, HRH3,
ANAPC5, SLC33A1, SMIM8, E2F6, ANKRD34C, COMMD1, MNAT1, H4C3, ZC3H6, TMEM101, KDM3A, GTF2H2C, SNAP47, KLF11, JMJD4, CCDC88A, ACACA, ZBTB33, MRPL12, HESX1, DDC, APPL1, NBPF12, CCDC59, AP3S2,
ADAP1, DYNLT1, MDP1, VOPP1, INTS5, CRYM, ACAT2, DTD2, USPL1, POLR3E, HMGB1, CFL2, SLC22A4, SERPINB9, H3C10, CTNNB1, TRIAP1, NUP107, FMNL3, NANP, CDIP1, NPDC1, CCZ1B, RPS6, SCAND1,
ELP6, ACER3, SURF6, ANKRD28, RCL1, STAP2, PRMT2, TARS1, PKN2, LYZ, G6PC3, NEU4, SH2B1, RPL37, PREPL, H4C15, H4C14, FUS, CAMKMT, TMEM9, MST1, OSBPL6, HNMT, SF3A3, RBM12,
CPNE1, WDFY1, TTC4, CIROP, UTP14C, LARP1, GTF2H2C_2, DEF6, MTMR9, CYBA, PET117, KAT14, NOC3L, MRPS18C, HELQ, HDDC3, SULT1A4, SULT1A3, MRPL40, HIRA, ZNF114, KDM1A, CHD1L, MRPS23, CCNC,
PLCB1, CCAR2, EIF1AD, DCP1A, BANF1, SLC35A3, ATP6V1B2, CCT4, MRPL16, ZNG1A, FDX1, RAB5IF, ZNF706, GLT8D1, SERPINF1, MYADM, VTA1, ST3GAL6, NMBR, DSTYK, HEXA, SOCS2, MRPS15, BMS1, ZCCHC3,
NCBP3, YARS1, SYP, S100PBP, NKD1, KCTD5, CCNJ, TRPC4AP, NCOA3, CHD1, PCK2, KIZ, GPCPD1, UBOX5, H2BC17, H2AC17, FASTKD5, EBAG9, HINT3, DEPP1, SELENOP, ZC3H12D, SULT1A1, SDCBP2, ACSL6,
KLHL18, KIF9, MBTPS1, ISG20, PRKAB2, NOP9, LSG1, DHRS1, TBC1D19, AHSG, PIK3R3, C8orf33, PCK1, NDUFAB1, NCOA4, INVS, ERP44, DHDDS, CITED2, COX18, FAM227B, DTWD1, SLC38A8, FBXO31, SERPINA1,
ZNF76, TMEM208, FBXL9P, PURA, DCLRE1B, AP4B1, ZNF609, NAGK, TINF2, SLC24A1, POLDIP3, INTS14, GFI1B, EIF4A3, ACSL3, NUFIP2, NSFL1C, NOC4L, DDX51, ATP6V0D1, NAA50, BAG6, ATP6V1A, ZNF615, FAN1,
SMN2, SMN1, RTEL1, TXNIP, SLC26A1, GNPDA2, C17orf75, TAF3, APC2, GRIA2, ZCCHC7, TET1, WASHC2A, SUPT5H, RALGAPA2, CCL20, TOMM22, SRA1, RPH3AL, CDKL4, RCC2, MFSD1, GCFC2, CACFD1, SLC35F5,
ADISSP, SLC25A10, S100A8, TRIM52, ATG16L1, ABLIM1, LFNG, FASTKD2, ZSWIM7, TTC19, LRRC47, LRRC37A3, C3orf86P, TMEM230, SNRPD1, KCTD14, UQCC6, LAMTOR5, HIRIP3, FASTKD4, RPL38, MELK, AP5S1, TMBIM6, PIKFYVE,
EIF2B5, UGT2B10, CDIPT, UQCC1, PTP4A1, MTIF2, LDAH, TPRN, RAP1GDS1, MRM3, GLOD4, TSLIG3B, ZSCAN12, ZFP64, REXO4, KRR1, HNF1A, NKIRAS1, HSF4, PRPF6, HTR1A, DUSP11, DBI, C2orf76, PUS10,
PEX13, NFE2L2, SLC16A3, PRDX1, NDUFB3, HYCC2, RTF2, KIAA0232, JAML, CCDC124, ABT1, GTF2H2, ECH1, COPS8, DYNLT2, SLC7A6, NOP16, HIGD2A, ERMARD, DQX1, SEC23A, OPRM1, ARL6IP1, NR1D2, TPD52L2,
SSNA1, ANAPC2, MAPK8, PPCDC, ALDH5A1, STK16, KIFC3, GLB1L, DNER, GPATCH1, RPTOR, ROMO1, NFS1, NBPF1, IFITM2, PCID2, FBLIM1, CUL4A, TANK, TTC38, HPR, GGA1, NOL10, KIF3B, FAXDC2,
CPVL, SPA17, SIAE, AGXT, ZNF721, UTP3, PIGG, AURKAIP1, MITD1, KLHL20, ZNF461, DYNLL1, ACTR3, SCNN1G, MAP2K7, CEL, PDHB, INO80B, HPN, AP3B2, AMOTL2, TUBGCP3, TJP2, TFEB, SPOP,
AMD1, KNL1, ISOC1, TMEM41A, NAA20, ALKBH2, CPNE9, ZNF740, TCAF2, RNF207, MRPS10, CSAD, FIGLA, GADD45A, DNAJB5, CES1, SH3PXD2A, POLR1H, ATP5MC2, TRDMT1, S100A16, RIN1, KLHL5, TXN, MIEN1,
RRN3, RPS20, MTERF1, PIGU, STOML2, NR1H3, CA2, ACP2, ZBTB45, SEC24A, FEM1B, SIK2, GTF2H4, RPL5, TRAK2, TMEM179B, TATDN3, STRADB, NSL1, NID1, SNX5, NUP214, MGME1, SREK1IP1, PGRMC2
